myotonia congenita
Homo sapiens, DISEASES (Jensen lab), knowledge channel; confidence from 1 to 5

A muscle tissue disease that is characterized by slow muscle relaxation associated with hyperexcitation of the muscle fibres.

Identifier: DOID:2106
Synonyms: Batten Turner congenital myopathy; Congenital Myotonia; Generalized Myotonia; Generalized Myotonias; myotonia levior; Thomsen and Becker disease
Parent terms: is a physical disorder; is a congenital myopathy; is a myotonic disease; is a Nervous System Heredodegenerative Disorders

Genes annotated directly (1):
- CLCN1 (chloride voltage-gated channel 1): confidence 5, MedlinePlus
